Organism: Homo sapiens
Source: Harmonizome dataset Pathway Commons Protein-Protein Interactions
Set type: interacting protein
Association: protein-protein associations from low-throughput or high-throughput protein-protein interaction data
Measurement: association by data aggregation

Genes (100):
- SUMO3 (small ubiquitin like modifier 3)
- PHLPP1 (PH domain and leucine rich repeat protein phosphatase 1)
- BOP1 (BOP1 ribosomal biogenesis factor)
- PPP1R9B (protein phosphatase 1 regulatory subunit 9B)
- PSME3 (proteasome activator subunit 3)
- GATAD2B (GATA zinc finger domain containing 2B)
- P3H1 (prolyl 3-hydroxylase 1)
- NOP10 (NOP10 ribonucleoprotein)
- C11orf58 (chromosome 11 open reading frame 58)
- RAD51AP1 (RAD51 associated protein 1)
- KPNA2 (karyopherin subunit alpha 2)
- HDAC3 (histone deacetylase 3)
- CBFA2T3 (CBFA2/RUNX1 partner transcriptional co-repressor 3)
- POLR2I (RNA polymerase II subunit I)
- AP3M1 (adaptor related protein complex 3 subunit mu 1)
- ZBTB2 (zinc finger and BTB domain containing 2)
- TARBP1 (tRNA guanosine 2 -O-methyltransferase TARBP1)
- PLOD1 (procollagen-lysine,2-oxoglutarate 5-dioxygenase 1)
- TRMT11 (tRNA methyltransferase 11)
- CSNK2A2 (casein kinase 2 alpha 2)
- ZNF639 (zinc finger protein 639)
- CRTAP (cartilage associated protein)
- SIN3A (SIN3 transcription regulator family member A)
- NELFE (negative elongation factor complex member E)
- LMNA (lamin A/C)
- DKC1 (dyskerin pseudouridine synthase 1)
- BEND3 (BEN domain containing 3)
- PPP1R9A (protein phosphatase 1 regulatory subunit 9A)
- PLAA (phospholipase A2 activating protein)
- UBC (ubiquitin C)
- TSR1 (TSR1 ribosome maturation factor)
- RNF169 (ring finger protein 169)
- USP1 (ubiquitin specific peptidase 1)
- ECPAS (Ecm29 proteasome adaptor and scaffold)
- WDR20 (WD repeat domain 20)
- WDR48 (WD repeat domain 48)
- RNF168 (ring finger protein 168)
- GPN3 (GPN-loop GTPase 3)
- CSNK2B (casein kinase 2 beta)
- TCOF1 (treacle ribosome biogenesis factor 1)
- SSRP1 (structure specific recognition protein 1)
- BCR (BCR activator of RhoGEF and GTPase)
- ZNHIT6 (zinc finger HIT-type containing 6)
- IWS1 (interacts with SUPT6H, CTD assembly factor 1)
- GPN1 (GPN-loop GTPase 1)
- SUMO1 (small ubiquitin like modifier 1)
- TP53 (tumor protein p53)
- CTPS1 (CTP synthase 1)
- CWC22 (CWC22 spliceosome associated protein)
- PHLPP2 (PH domain and leucine rich repeat protein phosphatase 2)
- INTS12 (integrator complex subunit 12)
- MYCBP2 (MYC binding protein 2)
- AHCYL2 (adenosylhomocysteinase like 2)
- TRMT13 (tRNA methyltransferase 13)
- LBR (lamin B receptor)
- CTNNB1 (catenin beta 1)
- CTCF (CCCTC-binding factor)
- SLC3A2 (solute carrier family 3 member 2)
- CTNND1 (catenin delta 1)
- POLR2G (RNA polymerase II subunit G)
- NHP2 (NHP2 ribonucleoprotein)
- ELAVL1 (ELAV like RNA binding protein 1)
- SUPT6H (SPT6 homolog, histone chaperone and transcription elongation factor)
- WDR70 (WD repeat domain 70)
- NCOR1 (nuclear receptor corepressor 1)
- ZC3H11A (zinc finger CCCH-type containing 11A)
- MCM4 (minichromosome maintenance complex component 4)
- WRN (WRN RecQ like helicase)
- YLPM1 (YLP motif containing 1)
- PRPF6 (pre-mRNA processing factor 6)
- CTNND2 (catenin delta 2)
- STK11 (serine/threonine kinase 11)
- PWP2 (PWP2 small subunit processome component)
- POLR3D (RNA polymerase III subunit D)
- PABIR2 (PABIR family member 2)
- SLC1A2 (solute carrier family 1 member 2)
- EIF3H (eukaryotic translation initiation factor 3 subunit H)
- EIF3A (eukaryotic translation initiation factor 3 subunit A)
- TCF7L2 (transcription factor 7 like 2)
- MTHFD1 (methylenetetrahydrofolate dehydrogenase, cyclohydrolase and formyltetrahydrofolate synthetase 1)
- KIFC1 (kinesin family member C1)
- DMWD (DM1 locus, WD repeat containing)
- CHAMP1 (chromosome alignment maintaining phosphoprotein 1)
- PPIB (peptidylprolyl isomerase B)
- IRF2BPL (interferon regulatory factor 2 binding protein like)
- SUMO2 (small ubiquitin like modifier 2)
- CUL4B (cullin 4B)
- CSNK2A1 (casein kinase 2 alpha 1)
- USP12 (ubiquitin specific peptidase 12)
- SHQ1 (SHQ1, H/ACA ribonucleoprotein assembly factor)
- UBR5 (ubiquitin protein ligase E3 component n-recognin 5)
- HNRNPUL2 (heterogeneous nuclear ribonucleoprotein U like 2)
- SET (SET nuclear proto-oncogene)
- KDM4A (lysine demethylase 4A)
- RNF4 (ring finger protein 4)
- NAF1 (nuclear assembly factor 1 ribonucleoprotein)
- AHCYL1 (adenosylhomocysteinase like 1)
- DHX15 (DEAH-box helicase 15)
- ARHGEF10 (Rho guanine nucleotide exchange factor 10)
- UBA2 (ubiquitin like modifier activating enzyme 2)

Gene list: ZBTB33
zinc finger and BTB domain containing 33. This gene encodes a transcriptional regulator with bimodal DNA-binding specificity, which binds to methylated CGCG and also to the non-methylated consensus KAISO-binding site TCCTGCNA. The protein contains an N-terminal POZ/BTB domain and 3 C-terminal zinc finger motifs. It recruits the N-CoR repressor complex to promote histone deacetylation and the formation of repressive chromatin structures in target gene promoters. It may contribute to the repression of target genes of the Wnt signaling pathway, and may also activate transcription of a subset of target genes by the recruitment of catenin delta-2 (CTNND2). Its interaction with catenin delta-1 (CTNND1) inhibits binding to both methylated and non-methylated DNA. It also interacts directly with the nuclear import receptor Importin-α2 (also known as karyopherin alpha2 or RAG cohort 1), which may mediate nuclear import of this protein. Alternatively spliced transcript variants encoding the same protein have been identified.[provided by RefSeq, May 2010] (NCBI Entrez Gene Database, 10009)
Link: http://www.ncbi.nlm.nih.gov/gene/10009
